PMC7471622-mmc5.xlsx-down Wih Age NB adult-Unnamed 13
Homo sapiens, Enrichr library Rummagene signatures

Study: PMC7471622
Set type: gene sets mined from supplementary tables of open-access papers
Resource: https://rummagene.com/

Labelled down (31):
- ZNF704 (zinc finger protein 704)
- HSPA8 (heat shock protein family A (Hsp70) member 8)
- PTGFR (prostaglandin F receptor)
- TNC (tenascin C)
- MT2A (metallothionein 2A)
- PKHD1 (PKHD1 ciliary IPT domain containing fibrocystin/polyductin)
- MT1X (metallothionein 1X)
- HIF3A (hypoxia inducible factor 3 subunit alpha)
- CLTRN (collectrin, amino acid transport regulator)
- NR5A2 (nuclear receptor subfamily 5 group A member 2)
- LPAR1 (lysophosphatidic acid receptor 1)
- PRKD1 (protein kinase D1)
- ARAP2 (ArfGAP with RhoGAP domain, ankyrin repeat and PH domain 2)
- MKI67 (marker of proliferation Ki-67)
- RGS12 (regulator of G protein signaling 12)
- EPHA4 (EPH receptor A4)
- MOB3B (MOB kinase activator 3B)
- ARHGEF38 (Rho guanine nucleotide exchange factor 38)
- PLK3 (polo like kinase 3)
- KCNT2 (potassium sodium-activated channel subfamily T member 2)
- TLCD2 (TLC domain containing 2)
- CCDC141 (coiled-coil domain containing 141)
- OAS3 (2'-5'-oligoadenylate synthetase 3)
- TMPRSS6 (transmembrane serine protease 6)
- S100B (S100 calcium binding protein B)
- CAMK1G (calcium/calmodulin dependent protein kinase IG)
- NRM (nurim)
- BARD1 (BRCA1 associated RING domain 1)
- NYNRIN (NYN domain and retroviral integrase containing)
- FXYD3 (FXYD domain containing ion transport regulator 3)
- TULP2 (TUB like protein 2)
